Organism: Homo sapiens
Source: Harmonizome
Gene-disease associations sourced from curated repositories, GWAS catalogues, animal models and the scientific literature

COL3A1, MMP2 (Myxomatous Mitral Valve Prolapse 1)
EGFR, SFRP2, TP53 (Esophageal Basaloid Carcinoma)
BABAM2, TLR2 (Acute Fulminant Hepatitis)
GAN, IKBKG, MMP14, MMP2, SPART (Abnormal Hand Morphology; Any structural anomaly of the hand. (Human Phenotype Ontology, HP_0005922))
ANK2, POPDC1 (Cardiac Arrhythmia; Any disturbances of the normal rhythmic beating of the heart or MYOCARDIAL CONTRACTION. Cardiac arrhythmias can be classified by the abnormalities in HEART RATE, disorders of electrical impulse generation, or impulse conduction. (Experimental Factor Ontology, EFO_0004269))
HSPA14, HSPA4, HSPB1, HSPB2, HSPB3, HSPD1 (Malassez' Epithelial Rests)
BRAF, PAX8, PMP22, RET, TP53, VEGFA (Chromosome 17 Trisomy)
CCL3, CCR5 (Rocio Virus Encephalitis)
EPO, HLA-B, IFNA1, IFNA13, ITPA (Treatment-Induced Anemia)
CA6, IL6, INSRR, MUC7, OPRPN, VEGFA (Decayed, Missing, And Filled Teeth)
ARHGEF9, BDNF, PHF21A, YWHAG (Neurobehavioral Problems)
DHCR7, DYRK1A, GMNN, MCTP2, NECTIN4 (Simple Syndactyly Of Toes, First Web Space)
KCNT1 (Digestive Epilepsy)
CD274 (Primary Pineal Melanoma)
DSC1, MYOM2 (Subcorneal Pustular Dermatosis)
TRHR (Thyrotropin-Releasing Hormone Resistance, Generalized)
TNF (Initial Insomnia)
GCH1, PAH, PRL, PTS, TH (6-Pyruvoyl-Tetrahydropterin Synthase Deficiency)
DUOX2 (Familial Thyroid Dyshormonogenesis)
REC8, SLC50A1 (Recombinant Chromosome 8 Syndrome)
ANPEP, CYP2C19, MAOA, MPDZ (Acute Alcohol Withdrawal)
PTGDS (Pit Of Optic Disc)
FGFR1 (Squamous Cell (Epidermoid) Carcinoma)
PDE10A, PDE8B (Striatal Degeneration)
MUC1, NPC1, UMOD (Interstitial Disease)
POSTN (Acute Bronchitis Due To Respiratory Syncytial Virus)
BCKDHA, IL1B, NLRP3, TRPV1 (Gout Attack)
BRD2, CXCL8, FOXL2, GFRA2, PRL (Gonadotroph Adenoma)
ADORA2A, GABRB3, LMX1B, MEIS1, OPN1SW (Psychophysiological Insomnia)
PROM1 (Mucin-Producing Intrahepatic Cholangiocarcinoma)

Collection: DisGeNET Gene-Disease Associations
